Disease
Homo sapiens, Harmonizome dataset Reactome Pathways 2014

A disease is a disposition that describes states of disease associated with a particular sample and/or organism. (Experimental Factor Ontology, EFO_0000408)

Link: http://www.reactome.org/PathwayBrowser/#/R-HSA-1643685
Set type: pathway

Genes (1894):
SV2A, ATP6V1G1, MDM2, B4GALT7, PSME2, PSME1, SLC11A1, VPS29, ALG12, NCAN, AP2A2, EGF, DISP2, WNT16, RPL14, RPL3L, ACSS2, CYP2E1, PPP2CA, GTF2A2, ADORA1, SLC25A13, PNOC, AMY2A, CYP2U1,
APOC2, RPIA, WNT4, TGFBI, CX3CR1, CYBA, AKT1S1, RPSA, CHMP6, SLC9A1, PXN, FGF20, PPP2R1A, PGM3, NR4A1, KMT2D, RGS9BP, ACY1, CYP8B1, ADAM12, H2BC17, TAS2R40, CALCA, VPS37D, GABBR1,
H2AX, TAS2R8, EDNRB, MGAT5, HDAC7, PTGER1, RFT1, SH3GL2, NPS, APLN, BTRC, CYP3A5, RPS17, HRAS, GRSF1, JAG1, FBP2, H3C15, CHMP5, PROKR2, FGFR4, SPRY2, SULT1A2, NELFE, GPC1,
PAH, PTGIS, GUCA1C, TAS2R50, RXFP1, TBXAS1, GPC2, GALK1, MYO7A, RLN3, CYP4F11, BANF1, SEC24D, CNGB1, ADCY9, CYP51A1, AGTR1, ST8SIA6, NPFFR1, PDE1C, TCF7L2, STAT5A, LIG4, OGN, IL6,
ZNRF3, SSTR3, CUL1, LRP10, ST6GALNAC1, AKR7L, USP15, WNT8A, MAML2, RAMP2, HIF1A, RPN1, B3GALT6, ELMO1, GHSR, RPS24, ST8SIA2, NPL, ADCY5, EPN1, TAAR6, GSTO1, NUP98, UGGT1, IL4I1,
GRM6, THEM4, CHST13, RPL29, PHKG1, BAMBI, OPN3, PPY, PDE6G, PRKAR1B, LDLR, RNF146, ACKR4, RNGTT, GLB1, RXFP3, RSPO2, CYB5R3, GLYAT, ST6GALNAC4, FOXO4, CUBN, GPR132, CHRM5, ADCY7,
CHST3, RPS15A, YWHAZ, RPL24, FGD1, FMOD, PRKAR2B, DRD2, HECW1, RPL22, SKI, TKT, CHSY3, CAMK4, DLL4, STAT5B, CYP4A11, HEYL, TRHR, RPS5, SLC19A2, RLBP1, PENK, PIK3CA, HSP90AA1,
ADH1A, PSMF1, GCKR, PSME3, NUP160, AP2S1, RPL17, UGT2B17, FGF4, SFRP2, FNTB, B4GALT2, NPY5R, SI, VAMP1, NOS3, PSMB10, KREMEN1, HTR1F, CYP2C8, PRKCG, NPY2R, GPR39, PRKAR1A, EPS15L1,
NCOR1, DRD3, RPL30, APH1A, CSNK1E, GTF2B, GNG8, HTR2A, FBXW7, CASP9, GSTM1, CYP7B1, APOA2, HPSE2, PDGFRB, CYP2B6, VPS4A, NMNAT1, MNAT1, NEDD8, MAN1C1, SPRY1, DSE, CCL7, RCVRN,
CXCL11, CTBP1, PPCDC, TAAR9, FDXR, WNT9B, CXCL16, HCRTR2, GALT, NUP88, ARHGEF18, PIK3R2, ST6GAL1, RICTOR, CNTN1, XCL2, PRPS1L1, CHRM1, ADH1B, RPL27A, LGR4, ADCY4, DTX4, EDN1, XRCC4,
PANK1, CYP2C9, GSTT2B, CCNH, CYSLTR2, UBE2D3, LRP8, NPBWR1, ALG3, PORCN, VPS28, GNE, PRKCD, MC3R, ERBB3, ARRB2, EDN2, CHMP4B, ST3GAL4, LCT, SLC35A1, TAS2R31, PSMD6, PSMB4, GANAB,
FDX2, GAB1, ELOC, SMAD2, CCL27, CYP7A1, CDC73, POMC, CHST6, PFKFB4, DTX2, PSMC6, NANS, MIR26A2, GNGT2, E2F4, RPL35A, NAPRT, NPW, B4GALT4, GUCA1B, RPL12, MLN, RSPO3, P2RY10,
PARD6A, CALCRL, RPS8, CHST15, TACR3, LHCGR, MAML1, CNR1, PC, RDH16, METAP2, RPS2, GHRL, UBC, ADRA1D, MMADHC, SLC25A1, AMER1, SMURF1, UTS2, POLR2J, HEY1, ATP6V1A, GUCA1A, GPBAR1,
PDPK1, GSTA2, TCN1, UGDH, PHLPP2, CCNT1, AGRN, CDKN1B, TPR, CNGA1, SAA1, SULT4A1, FMO1, BPNT1, HS6ST1, MEN1, PPP2R5C, HDAC3, VPS35, NUP37, G6PD, SLC37A4, FYN, PSMD14, HEXA,
FDX1, ARSB, MKNK1, MOCS1, CCR2, HDAC10, GNPNAT1, SDC4, TLE2, NUP85, GSTP1, LPAR3, PRSS1, MGAM, AP1B1, EXT1, PRELP, PRKCA, CDK9, DLK1, OPRK1, TACR1, ADCYAP1R1, GRM1, ADRB2,
CYP2A6, RPL18A, NCOA2, FURIN, GTF2F1, RBP2, ST8SIA1, NPPA, GPR68, FKBP1A, WNT3, CXCR5, PIP5K1B, SEC23A, PTGER4, ACP5, DLAT, DLL1, CXCR2, RPL39, SSTR1, PGK1, PDE6B, CCL19, H2AC18,
MAPKAP1, S1PR3, RXFP4, HTR1B, MTRR, MOCOS, FGF17, ASH2L, ARRB1, IDUA, PSMA1, ADCYAP1, ALG14, NUP54, FAU, MAT2A, RPLP2, CD55, MANEA, SMAD3, TAS2R13, APOC3, TAF1, F11R, GRP,
PSMD4, PSMD1, ATP6V0E1, PPP1CB, OPRL1, UST, ACKR1, NMS, UAP1, HCAR3, H2BC4, RPL18, CALCB, ST6GALNAC5, FGF1, TAF6, HPGDS, CD44, CD28, KAT5, SAG, CANX, ATP6V0A4, PHKG2, HAS1,
GNG4, WNT10A, RPS28, VCP, GXYLT1, PFKFB2, PDGFRA, CCL21, RBL1, CTNNB1, GPC4, TCF7, OPLAH, ST3GAL3, GGT7, PSMA3, MTNR1A, PRKACG, ACSM2B, CYP11B1, ADM, ADORA3, GTF2H1, AP1M1, USP9X,
GRM3, PTCH2, CYP1B1, POM121, SAR1B, QRFP, LMBRD1, CCR4, SH3KBP1, HEBP1, WNT7B, SLC25A32, PTH, PNPO, NDST2, QRFPR, BCL9, GNRH1, POLR2C, RPL13A, CLTA, UBB, TLE4, RPL4, PSMD12,
CYP3A7, CCR5, RUVBL1, EPM2A, ATP6V0C, DPM1, CD19, MOCS2, CYP2F1, RPS25, GPR4, NFS1, CCR1, HK1, APOA4, CLPS, ADH1C, RDH11, CHST14, HS3ST1, PRSS3, TXNRD1, CXCL2, CYP26A1, CCR3,
ALG11, GUCY2D, TLE5, TGIF1, TFDP2, ACY3, CCL11, RXFP2, PSMC1, TBXA2R, AMY1B, GOT1, EDEM3, ADCY1, ALG8, PDE1A, HS3ST4, PROK2, CHMP4A, NEURL1B, SLC2A2, PKM, GALE, AGT, PSMC4,
CXXC4, SCUBE2, NUMB, PYGM, SHC1, PIK3R1, CASR, CCKAR, BTD, TRIB3, RPL23, PTGER2, KL, MC5R, CAV1, ITPR1, WLS, TAS1R3, PMM1, EP300, CHST5, PPP1R15A, UBE2D1, SLC26A2, TAF4,
SLC17A5, DAD1, H2BC5, SLC2A4, SLC25A16, RPL38, UGT2B4, GSTT1, LPAR6, P2RY12, HS3ST6, NUP153, QPRT, CBL, MCFD2, RNMT, S1PR4, NUP205, RPS23, EPS15, RANBP1, H2BC15, RPL7A, RPS26, TSHR,
TAF5, PYGL, WNT8B, PYGO2, UGT1A7, TAF13, SDC3, HLA-A, SLC25A6, CYP4B1, CXCL9, TAS2R41, GRM8, SNCA, TBL1XR1, RAC1, PRPS1, SCT, NDST1, PTGS2, AGO1, CXCR6, GNAS, PSMB1, ENO2,
SOST, GXYLT2, GSTA5, SLC19A3, MAML3, NRG1, GLB1L, STX1A, CHST7, HS6ST2, B2M, RHO, NCBP2, MSRA, AKR1B10, PARP1, TRIM24, PCCA, NMU, S1PR2, RAN, TCF4, ADORA2B, PNLIP, DVL3,
UTS2R, NTS, ACSM2A, B3GNT7, ADAM10, RPS4Y1, KPNB1, TREH, GNG10, ALG10B, GCLC, NRAS, NAT2, NDST4, SYT2, F2RL2, UGT2B28, GPC5, MAPK1, LTB4R, RAF1, DRD4, H2BC3, RPS21, HDAC2,
FUT8, TNRC6A, ALG13, NR1H4, POLR2G, CCL28, MCHR2, CREB1, NEU2, WNT10B, AKR1C4, ACAN, HTR1A, FPR1, RGR, GIPR, TAS2R5, HTR7, TNKS, FGF7, STAM, BTC, TAS2R10, CNTRL, CCL3,
GRM4, PDE1B, UTS2B, SNW1, ALG1, CGA, CXCL8, PAPSS2, TGFBR2, PTH1R, MAP2K7, RPL11, XRCC5, MYO18A, CCNC, CYP2W1, CSNK1G2, PSMA2, GGT6, TAS2R38, DPAGT1, POLR2F, GYS2, ADRA2C, FASN,
SLC25A11, CCL22, ANTXR1, CXCR1, GNG11, CSK, RYK, AP1M2, HBEGF, PIK3CD, HHAT, SLC25A12, LRIG1, CX3CL1, UGT1A3, NELFCD, RCC1, MLST8, KPNA1, RPLP1, DHRS9, HGS, NEDD4L, MC1R, MC4R,
THTPA, H2AC20, HS3ST3B1, CXCL6, WNT2, ADRB1, B3GAT3, FSHB, ST8SIA3, CYP4F12, TACR2, NCOA1, MGST2, OXGR1, MAN2A2, CHST2, CDK1, GGT5, PSMB9, APC, SRC, NMUR1, CCR10, ABCA4, DKK1,
CXCL12, UGT2B11, RPL23A, FGF5, CSNK2B, HRH4, WNT1, MAP2K3, GPR17, ATP6V0A2, KERA, HDAC6, G6PC3, UBA52, ADH4, GSK3B, LPAR4, GUCY2F, NUP188, SDC1, GPR37, CXCL13, GPR55, SULT1A1, ST3GAL1,
AKR7A2, MAN1B1, GNB3, H2AB1, CDC42, PSMB5, PRKCZ, PRKACB, ABCC1, RBP3, NEU3, CYP3A4, LPL, PRLHR, TPI1, ALG6, GNRHR2, AP2A1, AP1G1, PGLS, MPI, PARD3, CCL3L1, PPP2R5D, AXIN2,
NPY4R, PDIA3, PTAFR, WNT7A, TLE1, HES5, B3GNT4, RDH12, CXCR3, TAS2R14, GGT2P, GLYATL2, DTX1, IHH, SV2B, TGIF2, DHDDS, PRKAR2A, PSMD2, STUB1, P2RY2, NUP93, HK3, NAMPT, GTF2F2,
ST6GALNAC2, LHB, GPHN, NUP42, CUX1, ADCY2, KYAT1, POLR2L, MMUT, GSN, WWTR1, KISS1R, RPS3A, BCAN, NMT1, RBP1, CHRM2, PHKA2, RPL36A, MAN1A1, MC2R, HDAC5, GPR18, IAPP, POLR2I,
ATP6V1C1, GABBR2, TCF7L1, XIAP, RPL35, PTCH1, MGAT3, UGT1A1, CDK7, UGT2A1, C3, POLR2D, DSEL, OXT, H2BC11, ADRA2B, TMED5, ELOB, GALR1, ST3GAL5, NAGLU, NUP35, CYBB, RAMP1, KAT2B,
RPE65, GAPDH, TUSC3, OS9, PSMD13, DCN, FGF2, CYP3A43, PPCS, PRLH, GSTZ1, ACACB, PHKB, TAF11, TPMT, UGT1A9, AGTR2, PFKM, ACACA, SLC5A1, MMAB, LRP6, C5AR1, PTPN11, TAF1L,
SNAP25, SYVN1, RPS27A, PANK2, GRM2, NDST3, FGF3, RPLP0, KAT2A, CEP43, PDCD6IP, PGM1, PMEPA1, ALDOA, CYP4F8, NPB, DVL1, HEXB, SERPINE1, ARF1, RPL32, NANP, MAMLD1, CCL25, CTSA,
HDAC8, ATP6V0B, ST6GAL2, PPBP, GUSB, ATP6V1D, MTHFD1, FRS2, HES1, WIF1, RPL3, PTHLH, GNG3, NMNAT2, ATP6V1G3, RANGAP1, TAF4B, PGAM2, CHST12, PHKA1, CCNT2, HTR1D, ST6GALNAC3, HAS3, ERLEC1,
TAS2R9, CD8B, TCIRG1, SMAD4, H2BC12L, NUP62, IDH1, B3GNT2, CYP2A7, DOLPP1, GPI, KISS1, GRM5, S1PR1, SLC35D2, SCTR, PTGER3, MAN1A2, TAAR3P, FGF6, DHFR2, CSPG5, SHH, STT3A, ADCY8,
DHRS3, HDAC1, DPM2, NMT2, GNG12, PIK3CB, WNT3A, ATP6V1E1, CPSF6, PANK4, AKR7A3, LRAT, RPL5, CHMP2B, TAS1R2, GPR37L1, SEC31A, UGT2B15, ACSM5, AKT3, AVPR2, PRKCE, LUM, UCHL5, TAAR1,
B4GALT5, CYP27A1, PDE6A, LPAR2, GNG5, ATP6V1C2, MAP2K2, AGO4, GTF2H2, TPK1, UGT2B10, FGA, GGT3P, UGT2B7, AMY2B, ATP6V1G2, RPS4X, FOXO1, CYP4A22, CBY1, FGFR2, GTF2H4, RPL36, CHRM4, IPO5,
SULT2A1, PTGDR, ALDOC, LRP12, SLC23A2, RAE1, SLC25A10, MIB2, SFRP1, G6PC2, CMAS, ADH7, VPS4B, USP34, TAS2R19, CTBP2, HCAR2, SOS1, NTSR2, PDXK, RPS14, AVP, CSPG4, ALG9, ST8SIA5,
GNB4, ADRA1A, DRD5, KITLG, APOBEC3G, BAD, STAM2, DPEP1, NPM1, SMURF2, GSTO2, SLC35D1, H2BC26, VAV1, CHST11, PFKL, SKP1, GRK1, CBLIF, FPR3, MAT1A, CYP4F22, GMPPB, NPY1R, WNT9A,
SGSH, OMD, PDGFA, CCRL2, TAF10, NMUR2, MCCC2, PSMA8, F2RL1, RPS10, FRAT1, GYS1, AASDHPPT, PGD, MVD, PTGDR2, HYAL2, TRAT1, FZD10, SLC23A1, DDOST, RPL34, PDZD11, LGR5, TALDO1,
H2AC4, FZD5, UBE2M, HRH1, P2RY4, FZD9, ACKR3, CYP4F3, HSD17B1, PAK2, FGF9, G6PC1, HTR2B, B3GAT2, CUL3, GALR3, CRHR2, ATP6V1H, GHRHR, CYP2C18, ERCC2, PSIP1, ADGRE1, FRAT2, GTF2E2,
TAS2R45, P2RY6, CTDP1, ST6GALNAC6, GRK2, BRS3, ODAM, INSL3, PSMC2, MGAT1, COASY, ATP6V1B1, ZFYVE9, LCK, NADSYN1, NPBWR2, VPS37A, CYP2D6, PTH2R, SEC24A, P4HB, CSGALNACT1, ELL, NCF2, CYP2A13,
PSMA6, GSTM5, F2R, SLC5A4, NUP50, CCL23, NEU1, TAS2R60, SULT2B1, H2BC13, TAS2R30, GLP1R, RPS9, KLB, RPL28, F2RL3, ITPR3, RPS12, PSMD8, PSMD10, USP8, FFAR1, GCLM, RPL31, GSTA3,
HS6ST3, CGN, ABCC5, ATP6V0D2, TGFBR1, NUP43, ABCD4, TNRC6B, RSPO4, GNB1, HTR6, TAS1R1, ADM2, CXCL1, TAF2, PAPSS1, GGT1, NOS1, MLEC, PKLR, MOV10, PSMA7, DNAJC3, PSMB7, GLYATL1,
GSTM2, TAAR5, PSENEN, GIP, EIF2AK2, SLC2A3, MAP2K4, NNMT, TAS2R4, ADRA1B, B4GALT6, NEURL1, H2AC14, CCR6, TAF9, TNRC6C, P2RY11, ADH6, SMAD7, RPS18, HMMR, CPSF4, TSC2, H2BC1, CXCL3,
SLC5A3, PSMB8, ANTXR2, CYP39A1, OXER1, SLC25A5, RPL7, CNDP2, RPL10A, SKIL, DACT1, TAS2R39, HDAC9, POLR2E, CD4, TAS2R42, FZD7, ELOA, SMOX, MOCS3, NCF4, MOGS, C5AR2, IDS, RAMP3,
CXCL10, AOX1, IRS2, HAS2, CCR8, PSMD5, NELFA, PROK1, HCK, NAT1, PSMD3, B3GAT1, CHD8, PMM2, ADCY6, PROKR1, CUL5, CYP4F2, RPL15, GSTM4, CHMP3, ITM2B, EEF2, GGCT, RSPO1,
WNT11, ATP6V0A1, EREG, ATP6V0E2, CHSY1, BDKRB2, RPL6, TAS2R20, RPL8, CD80, BCO1, NCBP1, NUP133, HS3ST5, E2F5, CCK, GSK3A, JAG2, NOS2, PYGB, PSMC5, HTR5A, PSMB3, LRRFIP1, AMY1A,
OXTR, GNRH2, XPO1, MLNR, LYZ, LDHB, FGF16, H2AC7, BDKRB1, UGT1A5, OPN1LW, RPS7, MAP2K1, MCHR1, GNGT1, MDH1, AKT1, CTNNBIP1, PPP1CA, AP1S1, SP1, PANK3, JUNB, TAC1, SLC35B2,
PCCB, PSME4, RHOA, PSMB11, FZD3, CXCL5, SLC5A6, PSAP, PPP2R5A, SEC24B, RXRA, PTGIR, GNB5, PTGS1, CALM1, CYP24A1, LYVE1, XCR1, AAAS, LPAR5, H2AC6, SNX3, BCR, NCF1, PRL,
TAF3, FGFR1OP2, TERT, NAPEPLD, APP, HSPA1A, MAPK3, PDGFB, VPS26A, STAT1, GCGR, GRB2, CD9, GPR65, TGFB1, LMAN1, SLC25A4, SSTR2, FGF10, LEF1, WNT6, RPS29, GAL, FBP1, TLE3,
TFDP1, TAS2R1, FMO3, INSL5, RFK, TCEA1, ADGRE3, POLR2B, ADCY3, SLC26A1, CHST9, SLC5A2, SSTR4, GNG13, HDAC4, NPSR1, PSMD9, NCSTN, SULT1C2, CCKBR, H2BC21, APCS, NMNAT3, RDH8, TSHB,
HPSE, HMGA1, CSGALNACT2, PFKP, CYP2C19, AXIN1, CHMP2A, AP1S2, FGF19, SLC52A3, SUCNR1, NPFFR2, NADK, FGF22, CYP26C1, SUPT4H1, AP2B1, GAB2, SLC46A1, HYAL1, PREB, IL6ST, STRAP, TAT, MTMR4,
MDH2, VCAN, PRKCSH, GNG7, HYAL3, RPL9, GRPR, NTSR1, VPS37C, B3GNT3, LIG1, OPN5, CALR, ENPP1, PHLPP1, NEU4, VTA1, CHPF, HCAR1, CCL5, PRKACA, ERBB4, MAP2K6, APOE, MTHFR,
ATP6V1E2, PACS1, FGF8, CD86, FFAR4, HRH2, H4C1, RPS19, VPS37B, HTR2C, GYG1, PABPN1, STAB2, GTF2E1, ALG5, ERCC3, TBP, SSTR5, MAOB, TAC3, GYG2, TAS2R43, CHRM3, PSMB6, CAMP,
NRG3, SEMG1, ARHGEF7, RPL37, NUP107, PYY, AP1S3, PPP2R1B, GNS, OPRM1, AMN, PAG1, TAS2R46, CDKN2B, RNF111, ACKR2, CHUK, MGAT4C, DOCK2, APH1B, STX1B, DPEP3, PGAM1, NPY, SDC2,
DVL2, H2AZ1, CYP46A1, GOT2, RANBP2, SULT1C4, CCL2, BCO2, RPS6KB2, LTB4R2, ST3GAL2, NOTCH1, MTNR1B, AP2M1, CXCR4, RGS9, WNT5A, TRIM33, CSNK2A1, IL6R, CYP11A1, GSTA1, PMCH, NHLRC1, MAGT1,
CCL16, STAT3, ENO1, H2BC12, HSPG2, NPFF, CYP11B2, PSMD11, ADRA2A, PSMA5, OPN1SW, PSEN2, CYP17A1, PPP2R5B, FRS3, GMPPA, ALDH2, NRG4, P2RY1, KLHL12, RPL26L1, CYP1A2, RPS3, SEH1L, B3GNT1,
SLC5A9, TYK2, ACSM1, CCDC88C, AGO3, FGFR3, HLCS, LRP5, FEN1, P2RY13, GSS, NMB, C5, CRHR1, TAS2R16, GNRHR, CCL17, SLC2A1, FOXO3, SLC19A1, FGF23, GNG2, INS, NUP58, SMO,
CYP26B1, PIK3R3, PSMB2, PSMD7, FFAR3, FPGS, MCCC1, WNT5B, CYP2J2, RNF43, MTOR, GTF2H3, CNR2, CCR7, HS3ST3A1, TAAR2, SMARCA4, ST8SIA4, CHMP4C, HSD17B6, PTH2, ADORA2A, CYP19A1, MMACHC, AVPR1A,
CST3, DPEP2, TAS2R7, UGGT2, SYT1, ADGRE5, FSHR, LGR6, DPM3, PFKFB1, ALG10, UGT1A8, DKK2, MAN2A1, GAPDHS, POLR2K, MIR26A1, WNT2B, CDK8, ALG2, RBBP5, DHFR, OPN4, H2BC14, GRM7,
CDKN1A, GPER1, RPS27, RRH, CCL20, MTR, RPS11, HTR4, STRA6, APLNR, GPR31, PPP2R5E, GCK, MMAA, VAMP2, ALDOB, IL17RD, MPDU1, KHK, SLC24A1, H3-4, RPL19, DKK4, EDNRA, BGN,
MGAT4A, FZD4, H2BC9, ATP6V1B2, TTR, FMO2, SULT1E1, CCL4, XRCC6, POLR2H, HS3ST2, RPL37A, MGAT2, GHRH, PPEF1, OPRD1, CTRB1, TRRAP, NUP210, CYSLTR1, DNER, SEL1L, CHPF2, JAK2, PYGO1,
JAK1, ACSS1, PPP2CB, XCL1, ENO3, EDEM1, EDEM2, CCR9, CYP21A2, PLB1, NMBR, IRS1, SLC35B3, CSNK1A1, GFPT2, KREMEN2, MAT2B, PSMC3, CHST1, SLC2A5, GSTM3, KIT, FZD2, SV2C, DERL2,
MIB1, NCOR2, RPS6, TRH, TAF9B, CYP1A1, AHCY, PPP1R3C, POLR2A, RPL27, COMT, RPS15, HK2, ITCH, TAAR8, UGP2, RPS13, CD320, PAOX, PGM2, GFPT1, B4GALT3, ATP6V1F, RDH5, EXT2,
AKT2, GSTT2, SULT1B1, CYB5A, GSTA4, TAS2R3, SHMT1, AVPR1B, HSP90AB1, PPM1A, FLAD1, PTEN, PPP1CC, UGT1A4, FZD6, ZMYM2, RPL26, PSMA4, RBX1, HCRTR1, CHMP7, GLP2R, CSNK2A2, PRPS2, ADGRE2,
ITPR2, CYP2S1, RPE, FGF18, FNTA, NELFB, GTF2A1, PCK1, B4GALT1, MFGE8, PTGFR, PCK2, FZD8, PF4, RLN2, EGFR, EDN3, H3-3A, LRP2, PRKCQ, S1PR5, APOA1, GNB2, AKR1C1, FZD1,
PPIA, ACSM4, RPL41, KRAS, HCRT, ST3GAL6, HDAC11, BCL9L, UGT1A6, CALCR, RPS20, MGST3, MGST1, LPAR1, MGAT4B, F2, AKR1C3, HTR1E, HRH3, BRAF, CDC37, YWHAB, ERBB2, NUP214, APOB,
CTRB2, C3AR1, RPL13, PDYN, TNKS2, FPR2, METAP1, FFAR2, P2RY14, PLCG1, GPC6, MAOA, SST, TCN2, SUPT16H, SEC24C, H3C1, DOLK, PFKFB3, SULT1A3, AGL, GALR2, AGO2, HEY2, RDH10,
GCG, ANXA1, GPC3, RPS16, GNAT1, RPN2, DRD1, NRG2, RBPJ, RPL10, CYP27B1, NUP155, OPN1MW, CHP1, TSG101, LEO1, SUPT5H, TAF12, SEC13, GPRC6A, DHH, CRH, RBP4, ADAM17, ALDH1A1,
LTF, GLCE, CYP2R1, SSRP1, MYC, CD247, SDR9C7, CREBBP, GBE1, RPL21, HS2ST1, LRP1, NOTUM, SRD5A3, ATP6V0D1, FGFR1, ADRB3, KNG1, TBL1X
